Organism: Mus musculus
Source: Gene Ontology annotations
Aspect: molecular function
Evidence codes: IBA biological aspect of ancestor; IEA electronic annotation; IMP mutant phenotype; ISO sequence orthology; ISS sequence or structural similarity

Genes annotated directly (2):
- Aqp6 (aquaporin 6): enables, ISS; IBA; ISO
- Pacc1: enables, IMP PMID:31023925; IEA; ISO

GO term: pH-gated chloride channel activity
A gated channel activity that enables the transmembrane transfer of a chloride ion by a channel that opens in response to a change in pH.
Identifier: GO:0061797
Parent terms: is a chloride channel activity; is a ligand-gated monoatomic anion channel activity; is a pH-gated monoatomic ion channel activity
